Lymphoma_Melendez05_4229genes
Homo sapiens, GeneSigDB

SuppTable 1. This file contains row genomic and expression data for each gene. Each gene is identified by a unique clone identification (Clone ID)  the corresponding gene symbol (Gene Symbol) and the Unigene number (Unigene ID). Localization of all clones are also shown (map positions of the cDNA clones were obtained from the EnsEMBL database  as referred in the text). Relation of 30 genes presenting genomic values ? 1.7 [log2(G) ? 0 8] and expression values ? 2 [log2(E) ? 1]; it represents gains above 4-fold and overexpression above 2-fold. In bold  genes located in amplicons. G  Genomic values; E  Expression values.

Tissue: Lymphoma
Study organism: Human
Platform: Custom cDNA Array
Source paper: PMID 15656903, SuppTable11

Genes (2583):
MAPK1, MAPK7, MAGT1, UBE2N, ANXA5, GARS1, ZDHHC5, BAAT, LDB1, TBPL1, ERMAP, PRKG1, IL10RB, ACAN, ANXA1, ASH2L, RPP30, CDH18, NFATC1, BYSL, SERPINB9, ARFGAP1, CD74, IL1R1, LHX3,
MAGEB3, STAM, HEYL, DUSP1, BCL6, RACK1, RXRB, CD52, NUCB1, CHD2, AKR1D1, LTBP1, TUBG1, CELSR3, TRADD, TBP, CCNB2, CCNA1, RNF135, TOB2, PSMA1, FOLH1, OSBPL2, PPP2R5E, PEX10,
NDUFB7, CDHR1, GDA, NGF, AIM2, PSMC2, SMARCD3, PAK1, PTPRA, LCMT2, SURF1, CTSD, UBE2L6, CCNA2, IFI35, B4GALT5, TRAF4, SMAD6, GLG1, HDAC2, GAD2, CNOT8, TFAP2A, IL2RG, ITM2A,
FBXO9, TMEM125, FGF18, ACTL7A, GSTM3, DMBT1, INVS, CDKN1A, CA9, HSF2BP, SUPV3L1, CSE1L, LCP2, PRKCQ, GADD45A, CIT, NKX3-1, POU2F2, FADS2, ATF2, ELL, CTSC, TRAP1, OLIG2, MMACHC,
CRADD, UBE2L3, RSAD1, RNPEPL1, ACTN1, LTK, KDM4A, CAPZA2, FZD6, NUBP2, TNFSF4, SERPINB3, MAPK9, TERT, GADD45B, ARIH1, ITGB7, GSTM1, IL24, TCEA1, PTPN11, DLK2, CTNNAL1, FGF12, VEGFC,
COL11A1, SEMA4C, ROCK1, MAGEA5P, PKD2L1, TFRC, ANG, AGO1, GALE, LDHC, SCN3A, ARF3, PTPRO, SNX15, XPA, USP20, NOVA2, HDGF, USP21, ODF2, CCL19, BNIP1, HDAC3, HOXB6, ELOVL1,
IGFBP5, ANXA4, ADA, RPS5, NDST2, LYPLA2, RABGGTA, AL645728.2, CYB561A3, CCT8, FOSB, IL37, PTPRJ, FAF1, FBXL5, PSMD12, USP6, CKB, SLC2A1, RING1, ETS2, MAGEB2, BAD, HLA-DRB3, LRRFIP2,
SLC31A2, HSPA1L, SKP1, APOD, RBM19, BAP1, CDKL2, LIPA, SLC18B1, C2, ABL1, TCL6, RAD52, ADCY7, PMS1, PRKCI, SIX6, E2F3, RAB5A, C8A, CHEK1, ETV1, NDUFS3, DIABLO, XBP1,
MMP12, MGMT, ACO1, MAF, ALDH5A1, CSF1R, FLT3LG, ONECUT1, PRKAG1, SMARCB1, KRT20, NDRG4, IL13, SERPINA6, APRT, HNMT, NMT2, NAP1L1, TK2, SFRP2, LCN2, GLI3, PITX1, NUCB2, HOXC10,
PRKCE, ITGB6, WNT11, P4HB, USP12, CGA, PIM1, NOS3, MSH5, RBBP7, CCNT2, BCAR1, ALDH1B1, DAXX, AMFR, CLCN6, IRF2BP2, YWHAQ, IRAK1, ADD1, FBXO22, RPS8, CACNA2D2, C11ORF48, HDHD3,
BAG5, YWHAH, PLAU, OGT, MAG, LIFR, NPDC1, DNAJB12, CCN2, RFC3, PLXND1, VCL, LAMC3, FZD9, COL12A1, MOK, AD000671.1, UPK1A, BCL7B, PRKRA, SLC2A9, PPIL1, PICK1, LAPTM5, ALPL,
ACTN2, SIX1, RAB38, RIPK1, EPB41, WWP2, KCNH3, SMURF1, PER3, TPD52, BMX, RP1-269O5.2, PXN, TGFBR1, ITGB8, SNX9, RAP1A, HMMR, ATP5F1C, MTF1, FCGRT, IL1RN, ACER3, UBE2C, UCHL1,
TCL1B, C2CD2L, GPR37, CD33, CDKL3, LIF, AXL, UQCRC1, CDH15, MMP1, NDUFB3, IL11RA, MEIS1, ABCC1, A4GALT, ARHGEF16, POMC, ARHGAP4, MMP20, PAH, USP7, HUS1, BAG4, FDX1, RBM5,
IMPDH1, GTF2H4, PTPN18, SP100, IRF7, CYP2A6, DDI2, USP2, ABCF2, IL5RA, MAGEA1, CYP4F3, MALT1, EIPR1, PPBP, ANXA11, PSMA6, TCF3, TIAL1, MYCBP, MMP19, MERTK, ATP8A1, PCK2, TFAP2C,
CTSO, GCH1, ST13, E2F1, GMEB1, MRAS, CCNL1, STAT5A, MAP3K6, MYRF, PPP1R3A, LDB2, ITGB5, CLDN1, CCNE2, CYP2C9, PTPN6, MNT, POLR2H, HIPK3, PURA, HOXC13, GRK2, DNAJA3, AKAP3,
ATF3, ARF5, ID4, OSMR, EIF2S2, CUL1, PPP1R3C, HDAC6, TNFRSF21, MYBL1, IL17C, HMOX1, AHCY, PTPRM, CCND2, TNS2, FGF7, DPF2, PAX9, SIGLEC7, MTA2, CDYL, P2RY6, MRPL15, RAB3A,
ARHGEF2, SLC37A1, RGS2, EXT2, IL19, LRRC42, HIVEP1, COL9A2, CYP8B1, SOCS6, RIPPLY1, SLC35B1, MRRF, IL36G, NUP155, PAEP, MFAP1, AGTR1, ELK3, CHI3L1, MST1, GFI1B, SFRP1, PLA2G4B, TSHR,
HIF1A, PDCD6IP, BIRC5, CCT7, USP19, SH3GLB2, PPP1R13B, ICAM5, HMGN4, PIK3C2A, KMT2C, ING2, IRF1, PPP1R2, HOXA1, GABARAP, NFKB1, RPA1, NME4, CDC42, MLLT3, ARL4C, REL, TARDBP, CEACAM1,
CCT2, MMP16, MYCBP2, TPD52L1, CSF3R, TEC, OMD, PAX8, NID2, CASP7, NUBP1, ANXA9, MAP3K12, ARRB1, MST1R, MTIF2, CDH12, CASP3, CTSB, BST2, VDAC1, ATP11A, FASTK, RPS6KA1, SPRR3,
GHDC, LEAP2, CYP26A1, REST, CASP8AP2, MASP2, MMP15, INHBB, TUBB4A, ATP13A2, RPL24, TCFL5, RAB13, RTN3, CREB3, RPP14, TGFBI, NF2, PPP2CB, TOPBP1, TBC1D13, HSPB3, IGF1R, SBDS, MITF,
PRMT2IP, SPTAN1, RXRG, CRLF1, ACKR4, ROM1, SCARA3, GALNT12, HSF4, MAP4K5, TYRO3, PPP2R1B, CSF3, TNFAIP2, PCDHB10, RTN4R, CTNNA1, STK24, EPHA1, SMN1, DLG5, PGGT1B, HIC1, SLC39A1, CILP2,
UBASH3A, PTEN, PAX3, TAFAZZIN, ERCC1, IFI16, LHFPL6, PPP1CC, GPC3, BCAR3, CYP2D7, CSF2, AHR, PPOX, BARX2, FGFR2, STAT6, SCGB2A2, GCNT1, SHC3, SMARCA5, TP53BP2, THAP8, RELB, NNMT,
VAV2, NONO, CYTL1, GABRD, RPS14, SDC4, TNFRSF8, CYP4F2, FAH, PI4K2A, BMP2, STK10, ERCC4, TGFB2, HCK, ENTPD1, PBX3, PPP1R8, TIMP1, ANGPT1, SACS, UBE2G1, MEIS2, KLF4, HSF2,
GFI1, PPP2R5A, CH25H, BTK, LRP2, EIF2S3, MMP24, TM4SF1, IGFBP1, CAPRIN2, MAPK3, FAT2, UBE4B, CCDC22, CAMK2N1, IGSF1, ZNF345, UBE2G2, RASSF2, KIAA0408, MAPKAPK2, TSSC4, CYP24A1, PAWR, CREBL2,
POU2AF1, CDC25A, XRCC1, TBCC, ATP6V1B1, CDC42BPB, CDC42SE1, CCL26, EGR1, ADSL, POU2F1, TSC2, SOCS1, SLC1A3, TBCE, MDH1, NR6A1, MAZ, TAP1, FKBP8, KBTBD8, BDKRB1, NKX3-2, NDUFB4, RAI2,
PVALB, TLE2, GLYATL1, SPINK1, SPACA9, PROCR, KRT13, MRPS27, MAFG, BGN, ARHGEF5, RFC4, PSMB3, SHOX2, FAM78A, PCDHA9, UROC1, GSTA4, ATG4C, IKBKB, RPL27A, ELAVL4, KLF12, APAF1, SLC15A3,
CASP10, RAD23B, GYG2, ATP5MJ, PRKACB, NR0B2, PTN, PLOD1, STIM1, GOLGA4, SP2, CLUH, LYN, UBE2A, FZD10, ARL4D, ANGPT2, TMEM109, PRSS16, PTGIS, LFNG, POLR2G, PADI2, EIF5B, LYZ,
USP14, COL16A1, CCT6B, NFKBIB, APOC1, MYO6, SERPING1, MCAM, TFF1, MOAP1, COL18A1, EIF4A2, RSAD2, TRH, NTN4, CCR1, RBX1, ITSN2, SRC, IMPA1, NEDD4L, GJB2, FYN, PAPSS2, TP53BP1,
FCN2, ALDH1A2, GAL, AC084198.1, POR, CDH5, PSMB10, DVL2, PLG, TXN2, TMEM132A, TGFBR3, GRB14, HSPA6, IFITM3, CYB5R4, PDGFB, MAL, LRP5, CXCL3, KRT16, BMI1, ATF1, PLSCR3, C14orf132,
CXCL8, SHB, TXNRD1, ING1, ENTPD3, ATP1A3, PANX1, PCDHGA8, DCC, HLA-DMB, H2BC21, FOLR1, UBN1, GBP2, EMP1, TG, EGR2, OGA, PCDHGA12, SMARCC2, RRAD, ATP6V1C1, CLPX, ILF2, RYK,
UBE3A, FZD5, TYROBP, BUB1, TESMIN, PFN1, LDHA, NEDD8, C7, TCF4, TGFA, NUDT9, PSMD13, WASHC5, CASP1, RAB27B, NFKBIA, MRPL13, CXCR1, HCRTR1, PAFAH2, BLCAP, TRAF3, DNASE2, MAT1A,
TDG, FYB1, RARA, SNRPC, FLI1, USP5, KISS1, RUNX1, SNAI1, PHB1, MMP2, BEX3, PLAG1, CD4, EML1, CDC37, SFN, ATG2B, SERINC1, PSME3, MAGEA12, FUNDC2, OSTF1, MAGEF1, CX3CR1,
YY1, PSMA4, ANK3, FGF13, SNRPG, KMT2A, ZNF510, HOXA2, AMACR, SOD1, MFN2, IL13RA2, LZTS1, ERCC2, PINK1, ELK1, MRGPRF, CRHR1, RAF1, THRSP, IDH3G, MYO18A, FRZB, MAP4K4, FABP3,
CASP8, CCNE1, PA2G4, GTF2F1, PTK2B, OSER1, PES1, IL4R, PDE4B, PMP22, ZNF641, SON, THBS4, CDH19, ARLN, CDC16, CDH13, HRAS, AIF1L, CORO2A, SPARCL1, AC142525.3, OBP2B, PICALM, FBLN5,
GUK1, RLF, ADAM9, PTGS1, CTSV, SOX3, IL1RAPL1, MTX2, CHAF1B, MAGEA8, CCL23, NINJ1, FBXO8, CCN3, DSCC1, FBXO2, PIK3C2G, SUCLG1, RASAL1, NKG7, NOD1, RREB1, CD63, CLN5, HSPB2,
PPP2R1A, CKS2, NAALADL1, OAS2, PEX12, BMPR1B, ADIPOR1, TNFRSF11B, GLDC, MRPS15, FGF11, CEBPG, RPL18, TIMM10, FLT4, PTPRT, TUBA8, FHIT, RECK, PLPP1, FAAH, E2F5, ZSWIM8, PEX14, POLR2F,
ACTR1A, CDC14A, GABBR1, JUND, RIPK3, SLC35A3, IPO13, PIK3CG, ANGPTL2, RAD1, ABCB1, MADCAM1, RABAC1, MAPK8IP1, ADGRE2, MFAP2, CCDC17, PRCC, CORO1A, GJA4, GGT1, NRG1, SEC61A1, MAPK8IP3, PPARD,
TP53, HLA-DMA, FLNC, ACTG2, ETV5, HOXC9, ABCG1, PTPN4, RAB30, NUP214, TNFSF9, MRPS2, DDX6, KDR, VHL, AC093223.1, ECM1, PPP1R11, KARS1, MAF1, KLF11, NFKB2, PIK3CB, ITGB3BP, MEN1,
CISH, TNNT1, PRORP, HNRNPF, DDB1, SUPT5H, SMARCA1, DNAJB2, DNAJB5, SLC25A16, CASP6, PPP2R5C, ACADVL, PAQR8, RNF25, TKFC, PTPRN2, RECQL, USP22, RAB5C, ECE1, GSTP1, MEAF6, IRX4, TESK2,
NCOA4, APP, RUBCN, PCBP2, BSCL2, PLA2G2D, MAD2L1, FOLR2, TAB1, PCK1, RAD51C, PSD, BMP4, CASK, SMARCD2, MRPS33, PRKAR2B, CBLC, MAP3K5, NRP2, TMEM33, RPL10A, CD69, GDI2, ITGAL,
SELPLG, SGPL1, TMUB2, ATP4A, NTRK2, NFKBIE, PPP2R5B, FGFR3, PAFAH1B3, NDUFS8, PDCD5, UGCG, TMEM205, PHLDA3, GFAP, SCNN1D, SHBG, LDLRAD4, HIRA, RANGAP1, CDC23, SUPT3H, USP37, LAMC1, SLC30A6,
LTBP2, SNRPA, CHURC1, PSMD9, GDF11, CPT2, CNTN6, PTPN21, SPRR2C, THAP12, FAM151A, ROCK2, EPB41L3, IL27RA, TIMP3, TCN1, MAGEA10, ACTR1B, SUPT6H, PSMC3, ZNF274, GGH, PTPRG, DSG2, SARDH,
CDK4, FZD1, WT1, PSMC5, NOC3L, ADD3, GFUS, XRCC3, HPCAL4, GHR, AKT3, VGF, TP63, USP15, EVPL, TOP2B, USP4, PSMD4, RP11-719K4.1, ARG1, GLS, GP1BA, UROD, BPGM, ORC1,
ZNF592, MSTN, FGF20, BIK, GNAZ, PSMB4, PAIP2, ABCC3, TAL1, IL6R, PRKAB1, ENO3, ARL3, CDH8, ORM2, RAB31, TNFRSF14, POLDIP2, SH2D1A, PLAA, CASP5, CCR9, IL1A, UBE2E3, CBFA2T3,
MED4, PRDX1, RSU1, IL6, NLE1, DUT, MAPK10, USP24, SMARCD1, SLC25A17, SMARCA2, RNF14, MSN, COQ4, AP3M1, SEMA3B, RABEPK, NBPF3, CDH4, ADK, C1orf216, CDKN2D, JUN, MET, TNFSF13B,
KRT19, ITGAE, STK4, EDN3, GPR108, GUSB, NFATC3, CYP1B1, GLI2, ZNF185, PDK2, ZNF212, CHL1, TAF5, CDC50A, UBA52, COX7A1, RPL11, SNAP47, SFRP4, MAP4K1, OTC, LHFPL2, PDGFRB, FGF9,
MAP2K6, ACTN4, CLK2, CYP27B1, USP9Y, PCF11, TACSTD2, BRD3, COQ10A, MS4A7, ENPP2, LHB, NRDC, CDC6, DDX20, TPI1, IL6ST, PRKAG2, LTF, NR2C2, IQGAP2, MRPL37, FBXO6, LTA, AURKC,
EIF5A2, PLIN2, EML2, CBR1, RABL2B, FBXL6, DIRAS3, SCG2, POU5F1, MRPL1, DYRK1B, SDHB, CCNF, CTSK, DFFA, ENO1, GABPB2, DKC1, MAP3K8, LGALS8, MPL, BMP6, CENPB, GOT2, TFCP2,
DNM1L, SYVN1, RRM1, TRMO, PPIF, CD84, SLC7A10, CCT4, BLZF1, RAB35, VNN1, CHFR, MADD, SLAIN1, POLRMT, DNAJC13, CD2, MCAT, S1PR1, ADAM17, GTF3C4, FLT3, DNAJC4, MRPL16, FDXR,
CMKLR1, NR2F6, MRPS12, PDHA1, MRPL32, ALDOC, SPSB1, RAMP3, LTA4H, ACVR1, PPIL2, MLH1, PRR5, COL4A2, COL2A1, ZNHIT2, TPST2, AXIN1, RNPEP, AC087632.1, PIK3CA, AVIL, PGRMC1, THBD, ZFPL1,
SEC22C, MMP9, IL20RA, NOS1, BIRC2, CDKN1C, FZD3, APC, GARRE1, NKTR, PRDM4, SPRR2A, STMN1, GAB1, EPHB2, RAD23A, GPC4, DNAI4, CORO1C, ARPC5, HDAC1, GK, PFKP, PITHD1, RARRES2,
DOCK2, SRR, UBE2H, PCDHA10, SS18, THEMIS2, LBR, EP300, CTSH, SET, HOXC4, MAPKAPK3, L1CAM, ELP1, ANGPTL3, PTPN12, MYCL, C4B, TRIM9, C9orf78, CUL5, WNT10B, MAD1L1, PLXNB1, FARP1,
CRKL, RAB14, CSNK2A1, THBS3, PSMB1, LPXN, CPT1A, CYP2J2, AJAP1, MYC, SHC1, COL3A1, MAP3K1, MECP2, YWHAE, LAMA4, GLRX, PPP2R5D, WNT7A, BIRC3, IGFBP6, PRKCSH, ANXA10, FBXO25, DNMT1,
APOE, HSBP1, TOR1B, RBBP6, BTG1, ARHGAP1, ARHGEF1, BNIP2, CHD4, PTPRN, ICAM4, OAT, MAPKAPK5, IL7, TMEFF1, FGF2, IFI27, SHTN1, PDGFRA, MAPRE1, CASP9, CLK1, ALDH3B2, PLAGL2, CCNC,
CEACAM5, CEACAM4, RP11-993B23.3, NOVA1, GJB5, SRF, TCIRG1, VENTX, PPP6C, MAP3K2, PPFIA1, ZNF839, ACVRL1, DNAJC8, CD36, MSH3, RAP1B, RASL10A, LTBR, NSF, CCT5, FUCA1, CDH1, MBTPS1, TERF2,
CDC25C, EBP, CCNG2, CAV2, GTF2H1, MMP23B, ALDOA, MAFB, SIAE, SLC4A1AP, AOC3, AK2, CCNT1, VAV3, GTF2A2, GHRH, PAX5, ITGA3, GRB2, SKIL, ESPL1, ZMPSTE24, NFRKB, PEX1, SMAD4,
AKT2, ATP10B, PLXNB3, MUTYH, ZPR1, IQGAP1, TFG, IL2RB, STAT1, COL1A2, TSG101, IL17B, SLC31A1, MATK, PRKACA, RPN1, HLA-DOB, TNFSF13, RABL2A, TMPO, CDKN2C, UQCR11, ZHX1, TYK2, AMPD3,
RAB5B, VDR, PCDH12, DDAH2, SLC2A2, ABCC8, IL12A, TTF1, LDLR, UBQLN1, HOXA4, STYXL1, SLC25A1, PLPP2, FLAD1, CAPG, GNG3, RPL7A, GTPBP1, MAP3K14, BTBD10, PSME2, MATN1, LIPG, CUL2,
MAP3K13, JAG1, ALDH1A3, BRCA1, SH3BGRL2, THPO, HHEX, PTOV1, ERBB3, LHX1, MAP3K7, ADH1B, CITED1, COL6A3, QKI, PRKCA, FBXO5, CDK6, DPYD, TEK, PPP5C, DDIT3, HS3ST1, LHX6, MPP1,
LATS2, RRN3, GGPS1, WBP1, PAPPA, TSPAN1, ARNT, CD6, PCDH9, CNTN2, DEDD, TRIP11, ATF5, SERPINB2, LSM4, DKK3, CCT6A, ALCAM, XPC, RBBP8, KYAT1, PTPRH, IGHG3, ATF6, PLA2R1,
RORC, GLYAT, ST14, GAS1, TRIP4, AGPAT2, LUM, BLK, E2F4, SLC9A6, FUBP1, RAB26, CORO2B, KPTN, KIF11, MCM3, DNAI1, TFPT, BCAS2, FMOD, ZNF33A, SRRM2, LAPTM4A, VRK1, PPP3CB,
PRDX5, ID2, KLF8, ST6GALNAC6, FGFR1, CDK1, DAZAP1, CLCN7, SDC3, TERF1, RGS13, PIK3C3, NDUFV1, ITM2B, MUL1, CCN1, ELF1, WEE1, VLDLR, MTCP1, CBFA2T2, H1-0, THBS1, GTF2I, ERF,
TSC1, CEACAM6, PLAC1, RAB32, NEURL1B, IL1R2, CXCL5, TOP3A, HDAC5, FANCF, EDN2, ANXA3, ANXA7, EREG, SFTPA1, ZNF281, CRY1, DVL3, EDC4, RPS21, FKBP1A, TBCA, ACTA2, CDKN1B, XRCC5,
HOXB2, AASDHPPT, DNAJC12, PTH1R, ALAS1, SERF1A, PPP1CB, FERMT3, CORT, CSF2RB, SF3A1, TCF7, EEF1D, OAS1, CDC5L, ENG, PTPRS, PPP4R1, DIRAS2, IGFBP3, RAB3IL1, CDA, SLC9A1, FAM30A, MAP4K3,
EPHA2, FOLR3, GON7, S100A10, SULT1A3, BAG2, PNMA1, NDUFA1, MYCN, SYT7, GAL3ST1, HOXB13, BARD1, PTH, MCCC1, GABRE, DENND2B, EBNA1BP2, PLA2G6, RFX2, UBL4A, LTB, TYRP1, CHGB, GDF10,
PTPRB, SLC25A25, MAFF, SFTPA2, BLNK, RXRA, STOML1, XPO7, RAB36, DAPK3, S100A9, HYAL1, TIAM2, PDP1, CUL4B, TGFBR2, EMC8, TXK, PTK7, EPOR, TRIM23, ARHGAP6, B2M, UBC, PAPSS1,
CBFB, COX17, TFR2, NEDD4, AP3S1, PKNOX1, SOD3, FUT4, NOTCH4, TLE1, MTHFD2, STK11, SDHD, SYF2, PRRG1, ALDH3A1, NEK6, RALA, USP16, CIDEB, GNG11, PRKAB2, HIBADH, HTR6, AMHR2,
BAG1, PTPN7, RGR, FGF1, GTF2B, PRF1, CIZ1, DAP, ITGA7, FLT1, PPP4C, PLPP3, ACTC1, TNFRSF11A, PPIC, KPNB1, DNM1, PRKCZ, NMI, MAP2K3, DAP3, C1S, STAT4, CDKN2A, ARPC1A,
OAS3, EPO, TMEM216, RASGRP2, ACKR2, GTPBP2, PPP1R1A, UVRAG, HOXD4, UBTF, FGR, GOLT1B, EPHB3, MYBL2, HSPE1, FAU, B3GAT3, HOXB5, ILF3, HSD17B3, LIG1, ERG, NPPB, BMP7, EEF2,
CDH11, LSM10, NPR2, VBP1, SF3A3, SHKBP1, ITGAV, CHGA, PSMC6, ASS1, WNT5B, TCF21, ACP5, IFITM2, STK17B, BCL7A, HS3ST3B1, TUBB, TGFB1, ATP1B2, AGT, CYP2B6, CLU, RARG, LTBP4,
MMP11, TKTL1, STAT2, HMBS, TFDP2, HIRIP3, TFIP11, IL16, RBL2, ANXA8, USP9X, AK3, RANBP1, CCND1, ALDOB, LRRC2, UBE2E2, ATP2C1, ARHGAP5, CAPN1, STK17A, GAS2, RANBP6, CNTN1, PIK3R2,
IFIT1, MNAT1, ELOA, SEMA3C, CDK5, SFTPD, ABCC5, CNTN3, IGKV3D-15, CREG1, FBXL2, IFNAR1, CDC34, AE000661.11, RARB, ASPN, KDELR1, OGG1, OGN, PTPRK, POLL, RASD1, PSMB9, RPS10, LHX2,
RPP21, ABCC10, ATM, UBE2D2, DLEU2, POP4, MAPK12, PIK3C2B, FGFBP1, DPAGT1, SLC2A8, NUDT15, KCNAB2, NPC2, EFCAB14, RANBP2, CYP2C8, TRAF2, TPRG1L, TGFB3, ANKRD49, ITGA2, DNAJA2, ODC1, NDRG1,
IK, INHBA, SH3GL2, FAIM, ARR3, CDH3, VAX2, CDH6, CXCR5, PCDH7, PGAM2, PGF, RECQL4, GPNMB, MS4A8, CTSS, FBXO4, OGFR, HOXD13, TCL1A, GET4, DUSP12, ATF4, LMO2, SLC6A8,
HEMGN, FADS1, PTK2, MLANA, PTGER3, CYP46A1, UBE2D1, FER, NOL3, IL18R1, HOXA5, PPP1R10, BCKDHA, OSBP, CLIC4, ERBB2, ABCD1, SERPINA3, SPOUT1, MAP4K2, GDF5, APOL3, AAR2, TOP1, EPS8,
RND3, CITED2, MXRA7, GNRH1, UBE2I, RND1, UBL7, CCR7, MAN2A1, CDIPT, EPHB4, SFPQ, KCTD20, ATP8A2, RPS19, PIK3CD, UBE2D3, BCL2A1, BCL11A, TFAP4, ATP5MF, USP8, FGF4, AURKA, MXI1,
GRIA3, ZBTB26, LMO7, COL14A1, ZNF227, ANGPTL7, SELP, DMTF1, SKI, KCNK6, ZC4H2, PBX1, HTATSF1, ICAM3, GBF1, PTGIR, CYP4B1, PLAUR, MCM5, ICAM2, PLAT, LRPAP1, F10, MMP7, MCTS1,
TARBP2, ATP5MC2, PSMA3, CAV1, PPARA, CDK2, PCDHAC1, MCF2, RB1, UBA2, NOTCH2, TM7SF2, WNT2B, TANK, NUDC, AL713999.6, MX1, TCF20, BRCA2, CEP55, TRIM5, CDC27, SECTM1, GAK, CPEB1,
RAB29, RAD54B, HOXD9, FGF19, IL1B, LGI1, TOP3B, HOXD8, GPX7, PCDHA12, IFNW1, CYP4F8, EPAS1, NBL1, RBBP5, NHERF1, RAD17, ZNF117, JAK2, ATP7B, CRAT, CDKN3, ELAVL2, SELENON, NAPG,
SPAM1, STK16, ILK, SMARCE1, GPR183, SLC7A9, PIM2, RPL22, HLTF, GNB1, CCRL2, PRKAA1, MAGEC1, WNT2, GLO1, ADGRB2, NDUFAB1, PTPN3, CREBBP, EBI3, TULP2, LGALS4, VAMP7, RABIF, IL12RB2,
BCR, CYP11B1, PMM1, GBP1, GOT1, HSPA5, IFI30, RASSF1, SOS1, TAX1BP1, FANCG, BDKRB2, SLC25A14, VSX1, WNT4, DFFB, PRKCD, BBC3, FEZ2, ZFP37, KPNA3, HDAC8, MAGEA2, MAPK4, HOXC11,
EDNRB, HOXC6, COL11A2, HGF, MEOX2, STIP1, PFDN5, IL13RA1, KRT5, ALAD, IL1RAP, RAB11B, MLH3, PAX6, FAM8A1, IL15RA, FGD1, AK1, MRPL22, STAT5B, TCOF1, NME1, NCAM1, BAG3, TNKS2,
FLNB, MAPK13, AREG, UBE4A, ARPC2, NTRK3, SEC61B, OPCML, CHD3, GJB3, SNRPF, CXCL6, ITIH3, FADD, EPS15, RANBP3, NGFR, TNFAIP1, CLIC2, LIPE, XRCC4, FHL3, HSPA4, SLC27A4, IGHMBP2,
RBP1, ADCY9, FGF5, ITGA11, NPM3, SLC26A3, MKI67, TOB1, LRBA, RAB2B, BMP5, MAP2K4, SLC22A6, RGS3, PRDX2, DCTD, GDI1, ABCC2, IGFBP2, ANXA6, SERPINA5, MAP7, PAM, FNTB, TRHDE,
CD53, TUBA4A, PCDHB2, HOXB7, CBLB, MT2A, TARBP1, CSK, CCL1, SPRY1, MLF1, IRF5, ARHGDIB, AVP, TRIM14, CHN1, CDH10, SLC30A3, ARL2, ENC1, FHL1, ARPC1B, TMEM187, ICMT, HOXA10,
IL33, SIRT2, KCNQ2, NRCAM, TIPARP, POLR2C, ERP44, PFKL, MYO9B, ITGA9, MSH2, ELOC, SLC3A2, PKM, SERPINE1, DUSP4, GTF2E2, AIFM1, CTNND1, LYPLA1, LCK, PIK3R1, FNTA, SLC2A3, YES1,
UBL3, HK1, NUFIP1, IL18RAP, ID3, LCP1, SELE, UNC79, CCNB1, MS4A1, CTH, MICB, WHR1, PPP3CA, CTBP2, ITGB2, PDGFRL, ATP2A3, ZNF146, PPIE, CGB5, ISYNA1, GAD1, DGCR6L, MAFK,
ABCA1, KRT4, EIF4B, GSK3A, TTR, JUNB, ITGA6, CCN5, KCNK4, BCL2, WNT5A, CYP27A1, KIF12, PML, FBXO7, BCL10, HAGH, CCR2, MT3, HSD17B4, ARHGEF6, PAK6, MMP3, TOP2A, TSFM,
TNFRSF17, BCL2L1, CRHBP, TBCD, LAMA3, MTMR4, FZD4, AKR7A3, POLE3, RP11-363L24.3, ERCC5, SRPK2, GNB5, RAB4B, GABBR2, SLC67A1, CCL16, SNCAIP, IL15, TK1, TFDP1, DNAJB1, MS4A4A, EDN1, IGF2,
TIE1, PTPA, NSDHL, AC010441.1, ECM2, INHA, EHD1, ATP1A2, CC2D1B, PSMA5, USP25, RAB10, WDR48, SLITRK2, ZNF711, MRPS35, PTTG1IP, MTOR, LY6E, TIMP4, CD5, IGF1, SERPINB6, VAMP8, ENO2,
VWF, CTNNA2, RUNX3, ARHGDIA, SLC12A4, PTK6, BMP1, PCMT1, SRI, RFC2, GPR3, GTF3A, TNFSF10, MAPK14, RAB27A, ARF6, IL10RA, ARF1, ANLN, ISG15, MAP3K10, ARHGEF3, GNG10, CNTNAP2, GTF3C2,
DICER1, SP1, VPS35, KLRC3, PIK3R3, CDK10, PSG9, PPFIA4, ATF6B, SDCBP, PPP1CA, NME3, EPHB6, CEACAM8, C5, BNIP3L, ITGB1, LIG3, PSMD10, DSG1, PLAAT4, GLUD1, DNAJC6, SPARC, H4C11,
DAPK2, NXT2, TNF, IDE, EWSR1, DLEU1, TIMP2, CCL20, ZAP70, DCTN4, NCAM2, DCK, CUL3, DNAJB6, AP4M1, SLIT1, PLOD2, EIF4G3, PPFIA3, MIS12, PCNA, PPIB, BLVRB, HPRT1, MAGEB1,
PPP3R1, PLCG2, MED6, AGRN, PLA2G7, DPM2, TNFSF12, TNFAIP3, SREBF2, GRB7, MCL1, MEIS3, FCN1, PCDH1, MDM2, ACTL7B, BCL2L2, BAK1, GNG13, SLC29A1, ZCCHC10, SCD, NDUFS1, SCEL, FOSL2,
UBE2B, C6orf52, POLD3, GTF2H3, HLA-E, EIF2B5, FEM1B, IL7R, SEC31B, ZNF189, ECH1, STK11IP, BAZ2B, TRRAP, TRIM32, CSH1, DOLPP1, LRRC32, TNFRSF10B, MFSD11, UBL5, SPA17, CD59, FRK, MAT2A,
ABCC9, STAC, CRYBG1, ATF7, PPID, TSKU, TPD52L2, EXT1, SPP1, NFYC, RAD54L, MTCL1, MDM4, VCAM1, CDH16, CDH17, NR1D1, PQBP1, IFNAR2, NR4A1, BST1, PRPF38A, MX2, PRKAG3, YIPF1,
TCEA2, GSTA2, ETV6, SDF4, ESRRA, SP140, LAMP2, RPS24, SRA1, HERC2, MAGEA3, CAPZA1, MAP3K4, HDAC4, ETV2, MAP2K5, DLX4, CCNH, TTF2, HEY1, HIVEP2, UCK1, YBX3, PDCD2, PSAP,
POU3F2, C1orf21, ITGA10, ACE, ARMCX2, FOS, COL4A6, TPT1, CLK4, CDC25B, WDR82, TRAF5, CHD1, APLN, SLC2A5, TMEM53, ALDH3A2, BMPR2, SIRT1, F8, IKBKE, MASP1, USP18, LHCGR, RPA2,
FLNA, IGF2R, BTG3, FTSJ1, DSC1, SGCB, MIPEP, POLR3K, PRDM2, RAD50, AKR1B1, PTPN22, STXBP2, CUL4A, CYP3A4, PPP2CA, RGS9, KIT, CDC14B, CXCL9, ZNF71, NCOA1, GFOD3P, SMARCC1, CBL,
C1QA, AKAP9, IL33R, RIPK2, JAG2, COX15, GAS7, SAMSN1, EVI2A, GRB10, GJA1, MYB, MKNK1, PLA2G5, TRAF1, MYO1B, SPOP, TP53I3, ITGA5, CCNI, PPT1, BMPR1A, PDE6D, MBD2, PSMB6,
PAK3, TNFSF11, NFIL3, ALDH3B1, FBXL7, HABP2, PLAGL1, CCR5, AKT1, GNL2, ID1, MAGEA6, TSPAN32, EIF5, HGFAC, ANXA13, WDR13, DEK, LEPROT, IL11, SPNS2, HPCA, RBM27, IL32, GPM6B,
HSPA8, SPI1, APLP2, PPIH, DLD, PPP1R26, DLK1, CALD1, RAB11A, ARHGDIG, BIRC6, MAMLD1, ACADM, IRF2, CCL8, SYK, CD3G, CYB561, SPRY2, KIF20B, JTB, U2AF1, MT1E, PSIP1, TOM1L1,
SNX1, KCNQ1, DAD1, RPS25, FZD7, BUB3, SRPK3, STAM2, FBP1, RER1, PTPRE, EGFR, IFNGR2, RAN, CEACAM7, TNXB, VEGFD, CR2, RBBP4, NUMA1, PPP1R7, ABCB6, PTTG1, FBP2, PBX2,
MED22, ELF4, TWIST1, COL5A1, CRH, SERINC3, ZNF43, JAK1
